Organism: Caenorhabditis elegans
Source: WormBase phenotype annotations

Genes whose perturbation gives this phenotype (27):
- copb-2 (putative coatomer subunit beta'): (RNAi) WBPaper00038381
- ifet-1 (Translational repressor ifet-1): (RNAi) WBPaper00038381
- npp-7 (RanBP2-type domain-containing protein): (RNAi) WBPaper00038381
- tbg-1 (Tubulin gamma chain): (RNAi) WBPaper00038381
- ccm-3 (Programmed cell death protein 10 homolog): (RNAi) WBPaper00038381
- oops-1 (OOcyte Partner of Spe-11 (oops-1)): (RNAi) WBPaper00038381
- cct-8 (CCT-theta;T-complex protein 1 subunit theta): (RNAi) WBPaper00038381
- mog-7 (GCF C-terminal domain-containing protein): (RNAi) WBPaper00038381
- sec-24.1 (Protein transport protein Sec24C): (RNAi) WBPaper00038381
- npp-10 (Nuclear pore complex protein Nup98): (RNAi) WBPaper00038381
- cgh-1 (ATP-dependent RNA helicase cgh-1): (RNAi) WBPaper00038381
- sec-23 (Protein transport protein SEC23): (RNAi) WBPaper00038381
- cdc-25.1 (M-phase inducer phosphatase cdc-25.1): (RNAi) WBPaper00038381
- snr-1 (Small nuclear ribonucleoprotein Sm D3): (RNAi) WBPaper00038381
- bud-31 (Protein BUD31 homolog): (RNAi) WBPaper00038381
- nud-1 (Nuclear migration protein nudC): (RNAi) WBPaper00038381
- gck-1 (Germinal center kinase 1;non-specific serine/threonine protein kinase): (RNAi) WBPaper00038381
- gld-2 (Poly(A) RNA polymerase gld-2;polynucleotide adenylyltransferase): (RNAi) WBPaper00038381
- stt-3 (Dolichyl-diphosphooligosaccharide--protein glycosyltransferase subunit stt-3): (RNAi) WBPaper00038381
- noca-1 (Non-centrosomal microtubule array protein 1): (RNAi) WBPaper00038381
- tads-1 (Replication termination factor 2): (RNAi) WBPaper00038381
- rga-3 (Rho-GAP domain-containing protein): (RNAi) WBPaper00038381
- paa-1 (putative serine/threonine-protein phosphatase PP2A regulatory subunit): (RNAi) WBPaper00038381
- atln-1 (GB1/RHD3-type G domain-containing protein): (RNAi) WBPaper00038381
- cct-7 (T-complex protein 1 subunit eta): (RNAi) WBPaper00038381
- hsp-1 (Heat shock protein hsp-1): (RNAi) WBPaper00038381
- copd-1 (putative coatomer subunit delta): (RNAi) WBPaper00038381

Phenotype: germ cell compartment large
Germ cell compartments are larger than that of control animals.
Identifier: WBPhenotype:0001975
Parent terms: is a germ cell compartment size variant
